Relations of Homo sapiens KRIT1 in MSigDB transcription factor motif sets, through Pathway Commons

KRIT1 has its expression controlled by AR; ELK1; ESRRA; ETS2; GATA1; GATA2; GATA4; HSF1; HSF2; PAX4.